Organism: Homo sapiens
Source: PathWhiz, Enrichment Map gene sets

Genes (47):
- CHRM2 (cholinergic receptor muscarinic 2)
- ATP2A2 (ATPase sarcoplasmic/endoplasmic reticulum Ca2+ transporting 2)
- FXYD2 (FXYD domain containing ion transport regulator 2)
- ATP1B4 (ATPase Na+/K+ transporting family member beta 4)
- ATP1B2 (ATPase Na+/K+ transporting subunit beta 2)
- ALG10B (ALG10 alpha-1,2-glucosyltransferase B)
- PLN (phospholamban)
- SLC8A1 (solute carrier family 8 member A1)
- SNTB1 (syntrophin beta 1)
- CACNA2D2 (calcium voltage-gated channel auxiliary subunit alpha2delta 2)
- TPM1 (tropomyosin 1)
- KCNK1 (potassium two pore domain channel subfamily K member 1)
- RYR2 (ryanodine receptor 2)
- KCNA5 (potassium voltage-gated channel subfamily A member 5)
- KCNE1 (potassium voltage-gated channel subfamily E regulatory subunit 1)
- KCNJ8 (potassium inwardly rectifying channel subfamily J member 8)
- PRKAR1A (protein kinase cAMP-dependent type I regulatory subunit alpha)
- PRKACA (protein kinase cAMP-activated catalytic subunit alpha)
- KCND3 (potassium voltage-gated channel subfamily D member 3)
- KCNJ4 (potassium inwardly rectifying channel subfamily J member 4)
- ATP1A4 (ATPase Na+/K+ transporting subunit alpha 4)
- KCNJ11 (potassium inwardly rectifying channel subfamily J member 11)
- ATP1B3 (ATPase Na+/K+ transporting subunit beta 3)
- KCNJ2 (potassium inwardly rectifying channel subfamily J member 2)
- CACNA1H (calcium voltage-gated channel subunit alpha1 H)
- KCNQ1 (potassium voltage-gated channel subfamily Q member 1)
- SCN5A (sodium voltage-gated channel alpha subunit 5)
- ATP1A1 (ATPase Na+/K+ transporting subunit alpha 1)
- ABCC9 (ATP binding cassette subfamily C member 9)
- SNTB2 (syntrophin beta 2)
- ATP1B1 (ATPase Na+/K+ transporting subunit beta 1)
- KCNJ3 (potassium inwardly rectifying channel subfamily J member 3)
- KCNJ5 (potassium inwardly rectifying channel subfamily J member 5)
- ADRB1 (adrenoceptor beta 1)
- SNTA1 (syntrophin alpha 1)
- KCNH2 (potassium voltage-gated channel subfamily H member 2)
- TPM2 (tropomyosin 2)
- CACNA1C (calcium voltage-gated channel subunit alpha1 C)
- CACNA1G (calcium voltage-gated channel subunit alpha1 G)
- CACNB1 (calcium voltage-gated channel auxiliary subunit beta 1)
- KCNIP2 (potassium voltage-gated channel interacting protein 2)
- ATP1A3 (ATPase Na+/K+ transporting subunit alpha 3)
- KCNE2 (potassium voltage-gated channel subfamily E regulatory subunit 2)
- ATP1A2 (ATPase Na+/K+ transporting subunit alpha 2)
- ABCC8 (ATP binding cassette subfamily C member 8)
- HCN4 (hyperpolarization activated cyclic nucleotide gated potassium channel 4)
- DLG1 (discs large MAGUK scaffold protein 1)

Pathway: Felodipine Action Pathway
Identifier: PW000392
